Set: HALOTHANE
Species: Homo sapiens
Database: Harmonizome dataset DGIdb Drug Targets 2026
Description: A haloalkane comprising ethane having three flouro substituents at the 1-position as well as bromo- and chloro substituents at the 2-position. (Chemical Entities of Biological Interest Ontology, CHEBI_5615)
Link: https://dgidb.org/results?searchType=drug&searchTerms=HALOTHANE
Set type: drug
Association: protein-drug associations by data aggregation and curation
Measurement: association by data aggregation

Genes (31):
- RYR1 (ryanodine receptor 1)
- KCNK12 (potassium two pore domain channel subfamily K member 12)
- KCNK5 (potassium two pore domain channel subfamily K member 5)
- KCNK13 (potassium two pore domain channel subfamily K member 13)
- ATP5F1D (ATP synthase F1 subunit delta)
- KCNK9 (potassium two pore domain channel subfamily K member 9)
- KCNK18 (potassium two pore domain channel subfamily K member 18)
- KCNK3 (potassium two pore domain channel subfamily K member 3)
- KCNK2 (potassium two pore domain channel subfamily K member 2)
- KCNK10 (potassium two pore domain channel subfamily K member 10)
- CACNA1S (calcium voltage-gated channel subunit alpha1 S)
- GLRB (glycine receptor beta)
- TRPM3 (transient receptor potential cation channel subfamily M member 3)
- GLRA1 (glycine receptor alpha 1)
- GABRQ (gamma-aminobutyric acid type A receptor subunit theta)
- GABRE (gamma-aminobutyric acid type A receptor subunit epsilon)
- GABRG1 (gamma-aminobutyric acid type A receptor subunit gamma1)
- GABRD (gamma-aminobutyric acid type A receptor subunit delta)
- GABRB3 (gamma-aminobutyric acid type A receptor subunit beta3)
- GABRB1 (gamma-aminobutyric acid type A receptor subunit beta1)
- GABRG2 (gamma-aminobutyric acid type A receptor subunit gamma2)
- GABRP (gamma-aminobutyric acid type A receptor subunit pi)
- GABRB2 (gamma-aminobutyric acid type A receptor subunit beta2)
- GABRG3 (gamma-aminobutyric acid type A receptor subunit gamma3)
- GABRA4 (gamma-aminobutyric acid type A receptor subunit alpha4)
- GABRA6 (gamma-aminobutyric acid type A receptor subunit alpha6)
- GABRA3 (gamma-aminobutyric acid type A receptor subunit alpha3)
- GABRA2 (gamma-aminobutyric acid type A receptor subunit alpha2)
- GABRA5 (gamma-aminobutyric acid type A receptor subunit alpha5)
- GABRA1 (gamma-aminobutyric acid type A receptor subunit alpha1)
- HSD17B10 (hydroxysteroid 17-beta dehydrogenase 10)
